protein localization to heterochromatin (GO:0097355)
Mus musculus, miEAA, GO Annotations indirect mature

microRNAs (29):
mmu-miR-10a-5p, mmu-miR-10b-5p, mmu-miR-1192, mmu-miR-1195, mmu-miR-1199-5p, mmu-miR-129-5p, mmu-miR-139-5p, mmu-miR-24-3p, mmu-miR-26a-5p, mmu-miR-290a-5p, mmu-miR-292a-5p, mmu-miR-3082-5p, mmu-miR-3089-5p, mmu-miR-339-5p, mmu-miR-344-3p, mmu-miR-344c-3p, mmu-miR-363-5p, mmu-miR-451a, mmu-miR-495-3p, mmu-miR-511-5p, mmu-miR-5135, mmu-miR-546, mmu-miR-665-3p, mmu-miR-671-5p, mmu-miR-706,
mmu-miR-759, mmu-miR-804, mmu-miR-876-5p, mmu-miR-877-5p
